Gene group: Cystatins, type 3
Species: Homo sapiens
Database: HGNC gene groups
Identifier: HGNC group 967
Parent terms: subgroup of Cystatin superfamily

Members (1):
- KNG1 (kininogen 1)
